PMC7520305-JCMM-24-10027-s003.docx-0-ACVR2A ACVR2A
Homo sapiens, Enrichr library Rummagene kinases

Study: PMC7520305
Set type: gene sets mined from supplementary tables of open-access papers
Resource: https://rummagene.com/

Genes (96):
RMND5B ELOA SHB LPP SMAD2 KPNA6 ICA1L ATG4B MIXL1 CCNJ KCNK1 TMEM106B NF2 PRKAB2 DYNC1LI2 HOXB13 NR2F2 DNAJC16 SLC31A1 TSPAN14 LZTFL1 DLG2 PAPPA SP6 MAPRE2
EIF5 SYT7 PTPRJ STK4 PCDH17 COL9A3 INTS7 PPM1A MEIS1 FBLN1 RPS24 SOBP AEN UBE2N SRSF1 GAB2 PCDHA7 MYO1E USP47 ARF3 PTGR3 BEND4 FADS1 GPR158 CACNA1I
LHFPL4 OTUD7B PDE4D CDK19 PHLDB1 HECW1 ERLIN1 NAV3 RASGRP1 ARMC8 AMMECR1L ZNF326 BRINP2 ZCCHC8 SESN1 FOXN3 GRM4 APBB2 ZNF652 SDCBP TNR CHD7 NIPAL2 GAB4 KIAA1958
PCDHA9 EMSY UBE2NL MRGBP CSMD2 THRB ZHX1 CNBP AXIN2 MDGA1 DDAH1 CYP7B1 PSAT1 RUNX1 JMJD1C ENPEP WDR89 FBXW2 PLEKHM1 RBMS3 VGLL2
